GO term: ciliary membrane
Species: Rattus norvegicus
Database: Gene Ontology annotations
Description: The portion of the plasma membrane surrounding a cilium.
Identifier: GO:0060170
Synonyms: cilial membrane; cilium membrane
Parent terms: is a cell projection membrane; is a bounding membrane of organelle; part of cilium
Child terms with annotated genes: ciliary pocket membrane (3); photoreceptor outer segment membrane (19); ciliary necklace (2); non-motile cilium membrane (9); cone photoreceptor disc membrane (3)
Aspect: cellular component
Evidence codes: IBA biological aspect of ancestor; IDA direct assay; IEA electronic annotation; ISO sequence orthology; ISS sequence or structural similarity

Genes annotated directly (7):
- Cask (calcium/calmodulin dependent serine protein kinase): located in, IDA PMID:18596612
- Tmem231 (transmembrane protein 231): is active in, IBA | located in, ISS; IEA; ISO
- Shank2 (SH3 and multiple ankyrin repeat domains 2): located in, IDA PMID:18596612 | part of, IDA PMID:18596612
- Gpr45 (G protein-coupled receptor 45): is active in, ISO
- Shank3 (SH3 and multiple ankyrin repeat domains 3): located in, IDA PMID:18596612 | part of, IDA PMID:18596612
- Scnn1a (sodium channel epithelial 1 subunit alpha): located in, ISS; ISO
- Arl13a (ARF like GTPase 13A): is active in, IBA

Genes annotated directly: located in, IEA (21):
- Ank3 (ankyrin 3)
- Ehd3 (EH-domain containing 3)
- Mc4r (melanocortin 4 receptor)
- Prom2 (prominin 2)
- Cnga4 (cyclic nucleotide gated channel subunit alpha 4)
- Micall1 (MICAL-like 1)
- Pkd2l1 (polycystin 2 like 1, transient receptor potential cation channel)
- Txndc15 (thioredoxin domain containing 15)
- Grk2 (G protein-coupled receptor kinase 2)
- Ehd1 (EH-domain containing 1)
- Umod (uromodulin)
- Snap29 (synaptosome associated protein 29)
- Cngb1 (cyclic nucleotide gated channel subunit beta 1)
- Tas2r108 (taste receptor, type 2, member 108)
- Ptch2 (patched 2)
- Ptch1 (patched 1)
- Gpr161 (G protein-coupled receptor 161)
- Mxra8 (matrix remodeling associated 8)
- Gpr37l1 (G protein-coupled receptor 37-like 1)
- Gucy2d (guanylate cyclase 2D)
- Ffar4 (free fatty acid receptor 4)

Genes annotated directly: located in, IEA; ISO (19):
Adcy3, Bbs1, Bbs2, Bbs4, Bbs5, Cltb, Cnga2, Drd1, Drd2, Efcab7, Eps15, Gpi, Iqce, Mchr1, Pkd1l1, Rab8a, Smo, Tspear, Ttc8

Genes annotated directly: located in, ISO (7):
Bbs7, Bbs9, Cd24, Ceacam1, Drd5, Sstr3, Tmem67

Genes annotated directly: is active in, IBA | located in, IEA; ISO (5):
Mosmo, Evc2, Bbip1, Arl13b, Evc

Genes annotated directly: located in, ISS; IEA; ISO (4):
Gpr88 Tmem17 Septin2 Gpr157

Further genes annotated to more specific terms (20):
Phlpp2 Pde6g Pde6c Prcd Guca1a Cdhr1 Pde6b Gnb3 Prom1 Gnb1 Pde6a Gnat2 Rom1 Gucy2e Prph Gnal Rho Gucy2f Cnga1 Pde6h
